Compound: octreotide
Species: Homo sapiens
Database: Probes & Drugs

Targets (6):
- SSTR4 (somatostatin receptor 4): biochemical pActivity 6.0
- SSTR3 (somatostatin receptor 3): agonist; biochemical pActivity 8.0
- SSTR1 (somatostatin receptor 1): biochemical pActivity 6.32
- SSTR2 (somatostatin receptor 2): agonist; biochemical pActivity 9.3
- OPRM1 (opioid receptor mu 1): biochemical pActivity 7.92
- SSTR5 (somatostatin receptor 5): agonist; biochemical pActivity 8.35
